Goblet cells, NA
Mus musculus, singleCellBase

Papers: Activity of caspase-8 determines plasticity between cell death pathways
Tissue: NA

Markers, PMID 31723262 (3):
- Manf (mesencephalic astrocyte-derived neurotrophic factor)
- Muc2 (mucin 2)
- Tff3 (trefoil factor 3, intestinal)

Markers, PMID 31723262 (3):
Manf Muc2 Tff3
